# hair follicle

Organism: Homo sapiens
Source: Harmonizome dataset TISSUES Text-mining Tissue Protein Expression Evidence Scores
Set type: tissue
Association: protein-tissue associations from automated text-mining of biomedical literature
Measurement: association by text-mining

The tubular epithelial sheath that surrounds the lower part of the hair shaft and encloses at the bottom a vascular papilla supplying the growing basal part of the hair with nourishment. (BRENDA Tissue and Enzyme Source Ontology, BTO_0000554)

Genes (654):
KRT15 CLEC2A TCHH HOXC13 FLG KRT31 KRTAP11-1 IVL KRT14 KRT71 SHH KRT35 DSG4 LGR5 FLCN CD200 TYR KRT81 LORICRIN KRT74 KRT86 KRT17 FGF5 NES LEF1
KRT16 S100A3 TGM3 WNT10B LGR6 KRT38 KRT32 KRT1 KRT6A CD34 VDR GLI1 FOXN1 KRT85 LRIG1 EDARADD AR PTCH1 KRT75 FGF7 KRT37 TRPS1 MC1R KRT25 TYRP1
KRT72 TGFB1 LHX2 CTSV KRT76 CASP14 SOX18 VCAN SCEL KRT20 LPP KRT33B CDSN EDA2R KRT8 NOTCH1 TGM1 FZD6 DSG1 KRT2 DCT KRT83 DSG3 BMP4 FNIP1
TMA7 KRTAP3-2 MSX2 MITF CST6 GLI2 TAC1 TGFB2 NOG SH3YL1 IGF1 LIPH GSDMA PDSS1 VSIG8 SNHG28 KRT34 KRT5 USP53 KRTDAP SOSTDC1 KRT6B KRT79 KRT33A LGMN
HRNR DSC3 CALCA ODC1 SLC22A14 FNIP2 TP53 KRT78 KRTAP5-5 DKK4 NGFR KRT10 MED4 FGF18 FGFR2 NPS PADI3 LCE5A POMC TNFRSF19 FGF1 KITLG PADI1 HNF4A PCNA
KRT73 KRTAP19-3 EDAR LGR4 PHLDA1 SOX9 SERTAD4 BNC1 PKP1 DSC2 DKK1 SRD5A2 SOX2 EGFR FN1 WNT3A KRT27 SMO KRT7 PTHLH MGRN1 PMEL SKIDA1 CD4 FGF10
KRT36 TBX18 CD44 RUNX1 PLET1 DSC1 CDH1 SPRR1B KLF4 MC4R SH3D19 SERPINE2 APCDD1 RBPJ HSD17B1P1 KRT28 SGK3 NGF CTSL RPTN PGGT1B GLB1 FGF2 S100A6 RDH11
ITGA6 FOXE1 SLC24A5 KRTAP1-1 MPZL3 SCUBE3 S100A7 WNT5A KRT40 ALPG ALPL ALPP HRAS KLK7 PTCH2 IL1A S100A2 KRT26 GPRC5D MSX1 KRT80 MED1 MBTPS2 KRT84 SOX10
STS NFATC1 ICAM1 TNC ITGB1 FZD3 SPINK6 KRT6C EGFL6 IFRD2 NTF4 COL22A1 DES MC5R CCND1 KRT19 IL1B BARX2 PINX1 NSUN2 ESR1 NTF3 DEFB4A HOXB4 PHAX
FREM1 NPNT BMPR1A S100A4 HOXC12 ESR2 ADAMTS20 TCHHL1 BMAL1 FST TGFBR2 DSP BAX GLI3 CAPN12 PAX3 MRPL3 SMAD2 DSG2 MYSM1 SHBG MLANA ASIP AKT1 NCOR1
CYLD EPM2AIP1 DNTT CRH MMP2 TNF RSPO1 PTGER4 CTNNB1 PLCD3 CRHR1 STAT3 LAMB2 TGFB3 PIP COL17A1 SPRR2D KRT39 FUZ DHRS9 PKP3 SPRR3 HOXB13 DKK3 SAT1
CDCA4 FBLN7 BCL2 KRT4 KLK6 SMAD4 COL7A1 MIF HLA-C RNASE7 CELSR1 FGFR1 CRABP2 CDKN1A SFXN1 PRLR HLA-B DEF6 FGF13 FRAS1 ZNF12 GPRC5C SRY FASLG CDKN2A
BMP7 KRT12 JAG1 NOM1 STX17 MC2R MYC AIG1 FOXQ1 CDKN3 SOX13 PTH MECOM ENO2 IHH IKZF4 LDLRAD4 LGALS1 STX2 KLF10 EZH1 MCAM AMIGO2 AIRE TRPV1
PLCD1 INS TH RAC3 LRP5 MPLKIP RAC1 CYP27B1 PKNOX2 JUP LYST WNT10A GJA1 NANOG FBLN1 BMP2 NPY LGALS3 PKIG SDC1 TFRC KRT23 TUSC2 FARP2 PSPH
MVB12A FREM3 PALD1 CMTM3 SFN ULBP3 TOM1L1 KAZN PTEN POFUT1 MKI67 CLK3 CYP4F8 CYTIP HOXB6 SYP OCA2 GLIS1 THY1 OVOL1 GPM6B TAB2 DCN ALX4 RIMS3
CASP3 CLDN18 NRTN AXIN2 ALOX15B LPAR6 ZMPSTE24 FBN1 ILK FGF20 TAF4 FLRT2 PKDREJ ALDH1A3 EFNA3 HOXB7 PROM1 BDNF PCDH19 HDAC1 KLK12 PSMA7 WIF1 DLX3 FZD5
ST14 PITRM1 KRT77 KCNRG CALB2 SRD5A1 PTPN22 ATRN CXCL14 TMEFF1 MSRB3 ABCA5 KRT18 HSD3B1 GPR87 PLEKHM3 GNA12 CLDN6 TMC8 LAMA5 CRISP1 WNT7A ELOVL3 HMCN1 DDB2
GFAP DKK2 IGFBP3 DEFB1 SYNJ2BP FOXK2 FOXP2 MIR211 PAPOLB SMAD9 WNT16 HOXA4 FGF4 CD68 PTGDR2 SMAD7 GATA3 POP4 SLC45A2 KDM1B MMP9 DAGLB GALR3 MME VEGFA
FNDC3B MSRB1 NECTIN4 FGF6 KDM4C PPARD FLRT3 EDA SIN3A PDPN GJB3 MYOZ2 FUS WLS SMAD5 BMP8A PRKAB1 HDAC2 DACT2 ADSL LRP6 THBS1 PRL HPRT1 MXD3
IKBKG ECM1 MTOR KDM4A CKS1B DVL2 DHCR24 TRPV3 MMP7 PTGS2 GTF2H4 PDGFRA GPRC5B BMP6 FBLN5 CLDN12 PPARG MSRB2 PES1 IGFBP2 CDH3 CYP26B1 TSR1 GAS1 LOX
KLK1 HPSE FGF22 HAS2 TFDP1 PROCR CAMP FGF9 GLMN GPC6 NR3C1 TACR1 SPINT1 BMP5 PAX6 NECTIN1 S100A1 SEPTIN4 TGFBR1 HOXC4 PRSS30P FOXK1 PDLIM2 TERT GJB4
RNMT EHMT2 DICER1 SERPINB1 BCHE FREM2 TRAF6 YAP1 PYGO2 VPS4B TNN CNR1 CCL27 PRKDC RECQL5 PKP4 MT4 LEPR CAPN5 FLII CRYM AFDN FZD4 B2M TRH
ZNF410 CRHR2 CTDSPL KLHL21 SOD2 MX1 MIR184 RB1 DLL1 SNAI2 JAG2 TSPO ALDH1A2 HMGN1 ITSN1 BCAP31 WNT7B HMGN2 CD24 KRT3 FZD1 DIO2 PKP2 RIPK1 CASK
SMARCA4 BIN1 NID1 KLK13 FAM120A MEIS2 KLK14 MAP3K13 HAUS3 BMP8B ELF5 PRKCH S1PR5 BCL11B MAP3K12 ARHGAP1 NFYA INSC NRG3 CRNN SULT1A2 FMO3 P4HTM GDF6 PRP4K
TLK1 CUX1 STK4 CASP4 MAFB SPRY4 MEIS1 SLITRK1 MAP4K5 PRKD3 PLK4 TPRG1L MST1 ADAM12 LGALS7B NR2E3 LTBP3 GALR2 LDB1 LTBP2 CLCA2 KLK2 EHF ACVR1B CSPG4
TMSB4X UCP3 PDCD4 DLG3 KLF5 BMP1 CD8B BCAM ANOS1 CADM1 IL1R2 RARG BAK1 NR0B1 HOPX MARK2 KLK4 PBX1 PSIP1 LONP1 TJP2 ATP6V0A2 CLDN1 HRH4 CLDN7
TFAP2A PEG10 TYRO3 ADAM17
